Set: dinucleotide
Species: Homo sapiens
Database: Harmonizome dataset GeneRIF Biological Term Annotations
Set type: biological term
Association: gene-biological term associations from literature-supported statements describing functions of genes
Measurement: association by literature curation

Genes (76):
- CYP2S1 (cytochrome P450 family 2 subfamily S member 1)
- MSH3 (mutS homolog 3)
- TLR9 (toll like receptor 9)
- CTBP1 (C-terminal binding protein 1)
- NFE2L2 (NFE2 like bZIP transcription factor 2)
- IDH3G (isocitrate dehydrogenase (NAD(+)) 3 non-catalytic subunit gamma)
- KCNT1 (potassium sodium-activated channel subfamily T member 1)
- IL15 (interleukin 15)
- HMGA2 (high mobility group AT-hook 2)
- CCN2 (cellular communication network factor 2)
- GAD2 (glutamate decarboxylase 2)
- MUC2 (mucin 2, oligomeric mucus/gel-forming)
- IL11 (interleukin 11)
- ESR1 (estrogen receptor 1)
- VDR (vitamin D receptor)
- IDH3B (isocitrate dehydrogenase (NAD(+)) 3 non-catalytic subunit beta)
- NQO1 (NAD(P)H quinone dehydrogenase 1)
- ECE1 (endothelin converting enzyme 1)
- CISD1 (CDGSH iron sulfur domain 1)
- IFNL3 (interferon lambda 3)
- HLA-DRB1 (major histocompatibility complex, class II, DR beta 1)
- EGFR (epidermal growth factor receptor)
- TPCN1 (two pore segment channel 1)
- CDH2 (cadherin 2)
- GJA1 (gap junction protein alpha 1)
- AKR1B1 (aldo-keto reductase family 1 member B)
- CYBB (cytochrome b-245 beta chain)
- HIF1A (hypoxia inducible factor 1 subunit alpha)
- ACADM (acyl-CoA dehydrogenase medium chain)
- ANK1 (ankyrin 1)
- PAH (phenylalanine hydroxylase)
- ALOX5AP (arachidonate 5-lipoxygenase activating protein)
- ACADS (acyl-CoA dehydrogenase short chain)
- AARS1 (alanyl-tRNA synthetase 1)
- CYP2E1 (cytochrome P450 family 2 subfamily E member 1)
- NQO2 (N-ribosyldihydronicotinamide:quinone dehydrogenase 2)
- CGAS (cyclic GMP-AMP synthase)
- TP73 (tumor protein p73)
- PAX6 (paired box 6)
- PHOX2B (paired like homeobox 2B)
- IFNAR1 (interferon alpha and beta receptor subunit 1)
- RAD51 (RAD51 recombinase)
- HSP90AA1 (heat shock protein 90 alpha family class A member 1)
- GATA3 (GATA binding protein 3)
- HMOX1 (heme oxygenase 1)
- HSPA4 (heat shock protein family A (Hsp70) member 4)
- CFTR (CF transmembrane conductance regulator)
- CD24 (CD24 molecule)
- CD40LG (CD40 ligand)
- KRAS (KRas proto-oncogene, GTPase)
- IDH3A (isocitrate dehydrogenase (NAD(+)) 3 catalytic subunit alpha)
- APOBEC3G (apolipoprotein B mRNA editing enzyme catalytic subunit 3G)
- APOBEC3D (apolipoprotein B mRNA editing enzyme catalytic subunit 3D)
- APOBEC3F (apolipoprotein B mRNA editing enzyme catalytic subunit 3F)
- RNLS (renalase, FAD dependent amine oxidase)
- WDR72 (WD repeat domain 72)
- DNMT3L (DNA methyltransferase 3 like)
- MSH2 (mutS homolog 2)
- MSH6 (mutS homolog 6)
- PARP1 (poly(ADP-ribose) polymerase 1)
- DNMT3A (DNA methyltransferase 3 alpha)
- UGT1A (UDP glucuronosyltransferase family 1 member A complex locus)
- F8 (coagulation factor VIII)
- CD38 (CD38 molecule)
- SNCA (synuclein alpha)
- DAO (D-amino acid oxidase)
- BRCA2 (BRCA2 DNA repair associated)
- FXN (frataxin)
- CALCA (calcitonin related polypeptide alpha)
- MAGEA1 (MAGE family member A1)
- FGA (fibrinogen alpha chain)
- NOX5 (NADPH oxidase 5)
- PGF (placental growth factor)
- STING1 (stimulator of interferon response cGAMP interactor 1)
- GCDH (glutaryl-CoA dehydrogenase)
- ATP5PF (ATP synthase peripheral stalk subunit F6)
